Set: PMC8755726-42003 2021 2958 MOESM7 ESM.xlsx-TWIST1 Tumor Stroma signature-Ensembl ID TWIST1
Species: Homo sapiens
Database: Enrichr library Rummagene transcription factors
Study: PMC8755726
Set type: gene sets mined from supplementary tables of open-access papers
Resource: https://rummagene.com/

Genes (81):
- ACKR3 (atypical chemokine receptor 3)
- ACVRL1 (activin A receptor like type 1)
- BMP4 (bone morphogenetic protein 4)
- BMP7 (bone morphogenetic protein 7)
- BMP8A (bone morphogenetic protein 8a)
- BMP8B (bone morphogenetic protein 8b)
- BMPR2 (bone morphogenetic protein receptor type 2)
- COL22A1 (collagen type XXII alpha 1 chain)
- COL27A1 (collagen type XXVII alpha 1 chain)
- COL5A1 (collagen type V alpha 1 chain)
- COL6A3 (collagen type VI alpha 3 chain)
- COL6A6 (collagen type VI alpha 6 chain)
- COL7A1 (collagen type VII alpha 1 chain)
- CX3CL1 (C-X3-C motif chemokine ligand 1)
- CXCL12 (C-X-C motif chemokine ligand 12)
- DOCK4 (dedicator of cytokinesis 4)
- ECSCR (endothelial cell surface expressed chemotaxis and apoptosis regulator)
- EGFL7 (EGF like domain multiple 7)
- EGFR (epidermal growth factor receptor)
- EPS8 (EGFR pathway substrate 8, signaling adaptor)
- FGF1 (fibroblast growth factor 1)
- FGF13 (fibroblast growth factor 13)
- FGF14 (fibroblast growth factor 14)
- FGF2 (fibroblast growth factor 2)
- FGFR2 (fibroblast growth factor receptor 2)
- GFER (growth factor, augmenter of liver regeneration)
- HGF (hepatocyte growth factor)
- IFI27 (interferon alpha inducible protein 27)
- IFI27L1 (interferon alpha inducible protein 27 like 1)
- IFI27L2 (interferon alpha inducible protein 27 like 2)
- IFI30 (IFI30 lysosomal thiol reductase)
- IFI35 (interferon induced protein 35)
- IGFBP4 (insulin like growth factor binding protein 4)
- IGFBP7 (insulin like growth factor binding protein 7)
- IGFBPL1 (insulin like growth factor binding protein like 1)
- IL10RA (interleukin 10 receptor subunit alpha)
- IL11RA (interleukin 11 receptor subunit alpha)
- IL13RA2 (interleukin 13 receptor subunit alpha 2)
- IL17RA (interleukin 17 receptor A)
- IL17RC (interleukin 17 receptor C)
- IL2RB (interleukin 2 receptor subunit beta)
- IL6R (interleukin 6 receptor)
- INHBA (inhibin subunit beta A)
- IRF6 (interferon regulatory factor 6)
- ITFG2 (integrin alpha FG-GAP repeat containing 2)
- ITGA11 (integrin subunit alpha 11)
- ITGA3 (integrin subunit alpha 3)
- ITGA6 (integrin subunit alpha 6)
- ITGAV (integrin subunit alpha V)
- ITGB3 (integrin subunit beta 3)
- ITGB8 (integrin subunit beta 8)
- LAMA3 (laminin subunit alpha 3)
- LAMA5 (laminin subunit alpha 5)
- LAMC3 (laminin subunit gamma 3)
- LTBP1 (latent transforming growth factor beta binding protein 1)
- MNDA (myeloid cell nuclear differentiation antigen)
- NGFR (nerve growth factor receptor)
- OGFRL1 (opioid growth factor receptor like 1)
- PDGFA (platelet derived growth factor subunit A)
- PDGFD (platelet derived growth factor D)
- PDGFRA (platelet derived growth factor receptor alpha)
- PDGFRB (platelet derived growth factor receptor beta)
- PYHIN1 (pyrin and HIN domain family member 1)
- RELT (RELT TNF receptor)
- SMAD9 (SMAD family member 9)
- SOCS3 (suppressor of cytokine signaling 3)
- STAT6 (signal transducer and activator of transcription 6)
- TGFB1 (transforming growth factor beta 1)
- TGFB3 (transforming growth factor beta 3)
- TNF (tumor necrosis factor)
- TNFAIP3 (TNF alpha induced protein 3)
- TNFRSF1A (TNF receptor superfamily member 1A)
- TNFRSF1B (TNF receptor superfamily member 1B)
- TNFRSF4 (TNF receptor superfamily member 4)
- TNFRSF9 (TNF receptor superfamily member 9)
- TNFSF12 (TNF superfamily member 12)
- TNFSF12-TNFSF13 (TNFSF12-TNFSF13 readthrough)
- TNFSF13 (TNF superfamily member 13)
- TNFSF4 (TNF superfamily member 4)
- VEGFD (vascular endothelial growth factor D)
- VGF (VGF nerve growth factor inducible)
